microRNA set: folic acid metabolic process (GO:0046655)
Species: Homo sapiens
Database: miEAA, GO Annotations indirect mature

microRNAs (345):
hsa-miR-4422, hsa-miR-6885-5p, hsa-miR-4726-3p, hsa-miR-7977, hsa-miR-30a-3p, hsa-miR-7151-3p, hsa-miR-3177-5p, hsa-miR-4302, hsa-miR-8054, hsa-miR-4676-5p, hsa-miR-30d-5p, hsa-miR-4477a, hsa-miR-548f-3p, hsa-miR-575, hsa-miR-527, hsa-miR-4722-5p, hsa-miR-6778-3p, hsa-let-7b-5p, hsa-miR-4646-5p, hsa-miR-138-1-3p, hsa-miR-454-3p, hsa-miR-4447, hsa-miR-30e-3p, hsa-miR-130b-3p, hsa-miR-508-3p,
hsa-miR-500a-3p, hsa-miR-212-3p, hsa-miR-4768-5p, hsa-miR-578, hsa-miR-4704-3p, hsa-miR-550b-3p, hsa-miR-7107-5p, hsa-miR-6790-5p, hsa-miR-495-5p, hsa-miR-149-5p, hsa-miR-922, hsa-miR-5196-5p, hsa-miR-548f-5p, hsa-miR-3192-5p, hsa-miR-4777-3p, hsa-miR-548au-5p, hsa-miR-6844, hsa-miR-4537, hsa-miR-4740-3p, hsa-miR-548y, hsa-miR-650, hsa-miR-365b-5p, hsa-miR-6867-3p, hsa-miR-548av-5p, hsa-miR-503-5p,
hsa-let-7a-5p, hsa-miR-222-3p, hsa-miR-5584-3p, hsa-miR-668-3p, hsa-miR-548az-3p, hsa-miR-548i, hsa-miR-548ay-5p, hsa-miR-6506-5p, hsa-miR-96-5p, hsa-miR-6884-5p, hsa-miR-3612, hsa-miR-4670-3p, hsa-miR-6734-5p, hsa-miR-6793-3p, hsa-miR-607, hsa-miR-4322, hsa-miR-5192, hsa-miR-16-5p, hsa-miR-125b-5p, hsa-miR-4433a-3p, hsa-miR-382-5p, hsa-miR-365a-5p, hsa-miR-4763-5p, hsa-miR-6766-3p, hsa-miR-548c-3p,
hsa-miR-93-5p, hsa-miR-1827, hsa-miR-373-5p, hsa-miR-483-3p, hsa-miR-548am-5p, hsa-miR-559, hsa-miR-3689d, hsa-miR-1238-5p, hsa-miR-484, hsa-miR-548as-3p, hsa-miR-124-3p, hsa-miR-921, hsa-miR-548g-3p, hsa-miR-4533, hsa-miR-326, hsa-miR-8485, hsa-miR-371b-5p, hsa-miR-1304-5p, hsa-miR-3199, hsa-miR-4469, hsa-miR-6086, hsa-miR-301b-3p, hsa-miR-92b-3p, hsa-miR-371a-5p, hsa-miR-449b-5p,
hsa-miR-4478, hsa-miR-186-5p, hsa-let-7c-3p, hsa-miR-34a-5p, hsa-miR-486-3p, hsa-miR-6895-5p, hsa-miR-204-3p, hsa-miR-4685-3p, hsa-miR-25-3p, hsa-miR-3617-3p, hsa-miR-548ab, hsa-miR-101-3p, hsa-miR-6807-5p, hsa-miR-548ak, hsa-miR-330-5p, hsa-miR-6808-5p, hsa-miR-548ad-5p, hsa-miR-99b-5p, hsa-miR-4713-5p, hsa-miR-4795-3p, hsa-miR-449a, hsa-miR-4277, hsa-miR-302c-5p, hsa-miR-19b-3p, hsa-miR-4511,
hsa-miR-301a-3p, hsa-miR-2276-5p, hsa-miR-6516-5p, hsa-miR-1236-3p, hsa-miR-548h-5p, hsa-miR-449b-3p, hsa-miR-7113-3p, hsa-miR-3619-5p, hsa-miR-7847-3p, hsa-miR-6515-3p, hsa-miR-4487, hsa-miR-1324, hsa-miR-548b-5p, hsa-miR-6794-5p, hsa-miR-615-3p, hsa-miR-3160-3p, hsa-miR-1292-3p, hsa-miR-548ap-5p, hsa-miR-5683, hsa-miR-655-5p, hsa-miR-377-5p, hsa-miR-4677-3p, hsa-miR-4649-3p, hsa-miR-3137, hsa-miR-7155-3p,
hsa-miR-34c-5p, hsa-miR-3184-5p, hsa-miR-548n, hsa-miR-6887-5p, hsa-miR-1237-3p, hsa-miR-548k, hsa-miR-548j-5p, hsa-miR-6780b-5p, hsa-miR-4643, hsa-miR-6880-5p, hsa-miR-3682-5p, hsa-miR-1-3p, hsa-miR-4695-5p, hsa-miR-522-3p, hsa-miR-548p, hsa-miR-6499-3p, hsa-miR-20b-3p, hsa-miR-548g-5p, hsa-miR-5588-3p, hsa-miR-9-5p, hsa-miR-19a-3p, hsa-miR-6735-3p, hsa-miR-4641, hsa-miR-8052, hsa-miR-590-3p,
hsa-miR-3165, hsa-miR-34a-3p, hsa-miR-3929, hsa-miR-485-5p, hsa-miR-548ar-3p, hsa-miR-2114-5p, hsa-miR-4658, hsa-miR-219a-5p, hsa-miR-6511a-5p, hsa-miR-6814-5p, hsa-miR-548x-5p, hsa-miR-548ar-5p, hsa-miR-4265, hsa-miR-6738-5p, hsa-miR-4296, hsa-miR-4271, hsa-miR-935, hsa-miR-4282, hsa-miR-4691-5p, hsa-miR-548a-3p, hsa-miR-4445-5p, hsa-miR-548e-5p, hsa-miR-7114-5p, hsa-miR-568, hsa-miR-6799-5p,
hsa-miR-3613-3p, hsa-miR-582-5p, hsa-miR-4758-3p, hsa-miR-4758-5p, hsa-miR-3622b-5p, hsa-miR-619-5p, hsa-miR-6746-5p, hsa-miR-576-3p, hsa-miR-215-5p, hsa-miR-6795-5p, hsa-miR-155-5p, hsa-miR-4438, hsa-miR-328-5p, hsa-miR-30d-3p, hsa-miR-502-3p, hsa-miR-6851-5p, hsa-miR-501-3p, hsa-miR-6771-5p, hsa-miR-6835-3p, hsa-miR-625-5p, hsa-miR-30e-5p, hsa-miR-9-3p, hsa-miR-629-3p, hsa-miR-4291, hsa-miR-500a-5p,
hsa-miR-6134, hsa-miR-6893-5p, hsa-miR-1247-3p, hsa-miR-6833-3p, hsa-miR-579-3p, hsa-miR-4775, hsa-miR-194-5p, hsa-miR-6805-5p, hsa-miR-367-3p, hsa-miR-130a-3p, hsa-miR-616-5p, hsa-miR-940, hsa-miR-423-5p, hsa-miR-548e-3p, hsa-miR-7109-5p, hsa-miR-924, hsa-miR-15b-5p, hsa-miR-4716-3p, hsa-miR-580-3p, hsa-miR-122-3p, hsa-miR-93-3p, hsa-miR-4295, hsa-miR-218-5p, hsa-miR-548o-5p, hsa-miR-548w,
hsa-miR-6792-3p, hsa-miR-3668, hsa-miR-3136-3p, hsa-miR-8081, hsa-miR-132-3p, hsa-miR-4662a-3p, hsa-miR-421, hsa-miR-548ae-5p, hsa-miR-3614-5p, hsa-miR-140-3p, hsa-miR-629-5p, hsa-miR-636, hsa-miR-2467-3p, hsa-miR-664b-3p, hsa-miR-92a-2-5p, hsa-miR-372-5p, hsa-miR-4747-5p, hsa-miR-6858-3p, hsa-miR-98-5p, hsa-miR-6840-3p, hsa-miR-561-3p, hsa-miR-1914-3p, hsa-miR-423-3p, hsa-miR-6500-3p, hsa-miR-32-5p,
hsa-miR-874-5p, hsa-miR-4314, hsa-miR-558, hsa-miR-29c-3p, hsa-miR-6809-3p, hsa-miR-1910-3p, hsa-miR-937-5p, hsa-miR-6804-3p, hsa-miR-5696, hsa-miR-1910-5p, hsa-miR-6868-3p, hsa-miR-4286, hsa-miR-363-3p, hsa-miR-4753-3p, hsa-miR-34b-3p, hsa-miR-548c-5p, hsa-miR-4782-3p, hsa-miR-4472, hsa-miR-192-5p, hsa-miR-4778-5p, hsa-miR-134-3p, hsa-miR-4725-3p, hsa-miR-18a-3p, hsa-miR-203a-5p, hsa-miR-4257,
hsa-miR-548a-5p, hsa-miR-8071, hsa-miR-548as-5p, hsa-miR-4490, hsa-miR-4650-5p, hsa-miR-761, hsa-miR-548l, hsa-miR-214-3p, hsa-miR-92a-3p, hsa-miR-339-5p, hsa-miR-3174, hsa-miR-4287, hsa-miR-665, hsa-miR-4687-5p, hsa-miR-548aj-5p, hsa-miR-1234-3p, hsa-miR-4774-5p, hsa-miR-548aq-5p, hsa-miR-5194, hsa-miR-6732-5p, hsa-miR-24-3p, hsa-miR-26b-5p, hsa-miR-4278, hsa-miR-1248, hsa-miR-141-5p,
hsa-miR-224-3p, hsa-miR-193b-3p, hsa-miR-7160-5p, hsa-miR-425-3p, hsa-miR-501-5p, hsa-miR-627-5p, hsa-miR-4668-5p, hsa-miR-548bb-5p, hsa-miR-518a-5p, hsa-miR-195-3p, hsa-miR-1909-5p, hsa-miR-6839-3p, hsa-miR-3666, hsa-miR-2861, hsa-miR-335-3p, hsa-miR-455-3p, hsa-miR-4768-3p, hsa-miR-548d-5p, hsa-miR-4428, hsa-miR-5681b
